Organism: Danio rerio
Source: FishEnrichr library Phenotype GeneRIF
Set type: genes linked to the term through PubMed papers that mention both

Genes (10):
- 192346
- actc2 (actin, alpha, cardiac muscle 2)
- bmp4 (bone morphogenetic protein 4)
- cemip2 (cell migration inducing hyaluronidase 2)
- chsy1 (chondroitin sulfate synthase 1)
- crip2 (cysteine rich protein 2)
- fbn3 (fibrillin 3)
- has2 (hyaluronan synthase 2)
- id4 (inhibitor of DNA binding 4)
- npnta (nephronectin a)

Gene set: atrioventricular canal endocardium
